C-4-I
Homo sapiens, Harmonizome dataset COSMIC Cell Line Gene Mutation Profiles

Set type: cell line
Association: gene-cell line associations by mutation of gene in cell line
Measurement: gene mutation by data aggregation

Genes (376):
ABCA13 ABHD1 ABHD17A ABHD2 ACADS ACO1 ACSL6 ADAMTS12 ADAMTSL2 ADGRF4 ADRA2B AGRN AHNAK AHNAK2 AJUBA ALG8 ANK2 ANKRD11 ANKRD13B ANKS1B ANLN APLP1 ARHGEF6 ARL2BP ASTN1
ATN1 ATP11C ATP2A1 ATP5MC3 ATP6V0A1 AWAT1 B3GAT2 BARX1 BNIPL BRCA2 BRD9 BRI3BP BTBD1 C1QTNF12 C1RL C5 CACNG5 CACNG7 CADPS2 CANX CAPN7 CARD8 CARS1 CASP8 CBFA2T2
CC2D2A CCDC110 CCDC144A CCDC149 CCDC80 CCNB3 CD1A CD302 CDCA7 CDH12 CEACAM5 CENPC CENPF CEP192 CEP295 CFAP70 CKAP4 CLCF1 CLDN19 CLSTN1 CLSTN3 CLTA CNNM2 COBLL1 COL11A1
COL22A1 COL4A3 COL4A5 COLGALT2 COX6B1P3 COX6B2 CPXCR1 CSNK2B CUL7 CUL9 CYP21A2 CYP2A7 DCAF1 DDI2 DENND4A DHX36 DNAH1 DNAH2 DNAH7 DNAJC11 DNAJC2 DOCK7 DPP10 DSCAM DSG4
DSN1 DTNB DYNC2H1 DYNC2I1 DYSF EBF3 ELAPOR1 EPHB1 ERC1 EVC F12 F8 FAM184B FAM8A1 FARSA FASN FGD5 FOXG1 FPGS FRA10AC1 FUCA1 FZD6 GABPB1 GABRA1 GABRE
GCK GEMIN5 GNAI3 GNAS GOLGA4 GOLGA8A GOLGA8B GOLGB1 GOT2 GPR75 GPSM2 GTF2A1 H6PD HEXD HHLA2 HNRNPUL1 HS2ST1 HSP90B1 HTR3E IFIH1 IGSF21 IL17F IL36RN IL4I1 IMMP2L
IMPDH1 INTS6L ITGA2B JADE2 JAM2 KCNE3 KDM6B KIAA1586 KIF12 KIF14 KIF18B KIR2DL4 KLHL18 KMT2C LAIR2 LARS1 LCP2 LDB3 LENG9 LGR5 LRBA LRP10 LRRC8A LRRTM3 LTBP1
LTN1 MAGEB6 MDGA2 MEA1 MELK MKLN1 MST1 MTA3 MTARC2 MUC4 MUC5AC MUC5B MXRA5 MYO15A MYOM2 MYOM3 N4BP3 NAB1 NAV1 NDUFB5 NEFH NEK9 NFX1 NIBAN1 NKX6-2
NLGN1 NOC3L NOL4 NPC1L1 NT5C2 NT5DC3 NUP214 NUP62 OBI1 OBSCN OGT OPLAH OR13H1 OR1J1 OR2AJ1 OR2T2 OR51G2 OTOF PAPPA2 PCDHA12 PCDHA6 PCDHB8 PCDHGB7 PDLIM3 PDXDC1
PEG3 PEX3 PEX5L PHACTR3 PIEZO2 PIM3 PIWIL3 PKD2L1 PKHD1 PKN2 PLA2G12B PLA2G2A PLA2G3 PLAGL1 PLB1 PLCG2 PLD4 PLEKHB2 PLEKHG5 PLEKHM2 PLXNA1 PLXNB2 PNLIP POLG POLH
POU3F4 PRB4 PRRC2C PTPN4 PTPRB PTPRG PTPRS PWP2 QPCT RABGAP1L RAD9B RALGAPA1 RASGEF1A RASSF1 RBBP6 RBM25 RBM34 RBM5 RBMXL3 RCC2 RCOR3 RIOK2 RNF146 RNF40 ROBO1
ROR1 RORC RP2 RPL18 RPS6KA6 RPS6KB1 RSPH6A RUFY1 RYR1 S1PR2 SACK1B SASS6 SDK1 SEMA4C SEMA5A SERF2 SERPINA10 SEZ6L2 SH2D3C SH3PXD2A SHANK1 SHPRH SHROOM3 SIGLEC7 SIPA1L1
SIPA1L2 SLC10A1 SLC25A20 SLC25A42 SLC25A48 SLC30A4 SLC4A7 SLC6A19 SLX4 SMARCA4 SORBS1 SPAG8 SPATA17 SPECC1 SPIN1 SPTBN2 SREBF1 SRMS STBD1 STK11 SULF1 SUPT6H SVIL SWT1 SYNE2
TAF1L TBC1D14 TBKBP1 TDP1 TEX13B TEX14 TFAP2D TFR2 TMEM141 TMEM39A TMEM94 TNKS2 TNRC6C TPT1 TRIP10 TTC14 TTN TUBB1 TUBB7P TXN TXNDC2 TYR UBE2N UBR2 UGT2A3
UGT2B11 ULK1 ULK2 USP24 VCAN VCF2 VCX3A VPS26C XIRP2 ZC3H4 ZFHX4 ZFX ZIM2 ZNF121 ZNF425 ZNF507 ZNF605 ZNF606 ZNF607 ZNF610 ZNF623 ZNF627 ZNF683 ZNF793 ZSCAN1
ZSWIM3
